Organism: Homo sapiens
Source: Gene Ontology annotations
Aspect: biological process
Evidence codes: IDA direct assay

Genes annotated directly (1):
- CCR2 (C-C motif chemokine receptor 2): involved in, IDA PMID:12271471

GO term: positive regulation of astrocyte chemotaxis
Any process that activates or increases the frequency, rate or extent of astrocyte chemotaxis.
Identifier: GO:2000464
Parent terms: is a positive regulation of chemotaxis; is a positive regulation of glial cell migration; is a regulation of astrocyte chemotaxis
Regulates: positively regulates astrocyte chemotaxis
